# Delta14-sterol reductase activity

Organism: Candida tropicalis MYA-3404
Source: Gene Ontology annotations
Aspect: molecular function
Evidence codes: IEA electronic annotation

Catalysis of the reaction: NADP+ + 4,4-dimethyl-5-alpha-cholesta-8,24-dien-3-beta-ol = NADPH + H+ + 4,4-dimethyl-5-alpha-cholesta-8,14,24-trien-3-beta-ol.

Genes annotated directly (1):
- ERG24 (delta(14)-sterol reductase): enables, IEA

Identifier: GO:0050613
Synonyms: C-14 sterol reductase activity; D14-sterol reductase activity; sterol C-14 reductase activity
Parent terms: is a oxidoreductase activity, acting on the CH-CH group of donors, NAD or NADP as acceptor
